Set: TG(18:3(9Z,12Z,15Z)/18:3(6Z,9Z,12Z)/18:3(9Z,12Z,15Z))
Species: Homo sapiens
Database: Harmonizome dataset HMDB Metabolites of Enzymes
Link: http://www.hmdb.ca/metabolites/HMDB55260
Set type: metabolite
Association: protein-metabolite associations by manual literature curation
Measurement: association by literature curation

Genes (34):
APOA1 APOA4 APOA5 APOB APOC3 APOE CD36 CEL CES1 CETP CPT1A CPT1B CPT2 DGAT1 DGAT2 LIPA LIPC LIPE LIPF LIPG LPL MGLL MOGAT1 MOGAT2 MOGAT3
MTTP P4HB PLB1 PNLIP PNLIPRP1 PNLIPRP2 PNPLA3 PNPLA4 SLC27A1
